Organism: Arabidopsis thaliana
Source: Gene Ontology annotations
Aspect: molecular function
Evidence codes: IEA electronic annotation

Genes annotated directly (3):
- AT4G13050 (Acyl-ACP thioesterase): enables, IEA
- FaTA (fatA acyl-ACP thioesterase): enables, IEA
- FATB (fatty acyl-ACP thioesterases B): enables, IEA

Further genes annotated to more specific terms (35):
- AT1G01710 (acyl-CoA thioesterase II)
- AT1G04290 (Thioesterase superfamily protein)
- AT1G06550 (ATP-dependent caseinolytic (Clp) protease/crotonase family protein)
- AT1G32190 (alpha/beta-Hydrolases superfamily protein)
- AT1G35250 (Thioesterase superfamily protein)
- AT1G35290 (Thioesterase superfamily protein)
- AT1G52191 (Thioesterase superfamily protein)
- AT1G66900 (alpha/beta-Hydrolases superfamily protein)
- AT1G68260 (Thioesterase superfamily protein)
- AT1G68280 (Thioesterase superfamily protein)
- AT2G04570 (GDSL-like Lipase/Acylhydrolase superfamily protein)
- AT2G29590 (Thioesterase superfamily protein)
- AT2G30650 (ATP-dependent caseinolytic (Clp) protease/crotonase family protein)
- AT2G30660 (ATP-dependent caseinolytic (Clp) protease/crotonase family protein)
- AT2G42990 (GDSL-like Lipase/Acylhydrolase superfamily protein)
- AT3G16175 (Thioesterase superfamily protein)
- AT3G24360 (ATP-dependent caseinolytic (Clp) protease/crotonase family protein)
- AT3G60340 (alpha/beta-Hydrolases superfamily protein)
- AT3G60510 (ATP-dependent caseinolytic (Clp) protease/crotonase family protein)
- AT3G61200 (Thioesterase superfamily protein)
- AT4G00520 (Acyl-CoA thioesterase family protein)
- AT4G13360 (ATP-dependent caseinolytic (Clp) protease/crotonase family protein)
- AT4G31020 (alpha/beta-Hydrolases superfamily protein)
- AT4G31810 (ATP-dependent caseinolytic (Clp) protease/crotonase family protein)
- AT5G48370 (Thioesterase/thiol ester dehydrase-isomerase superfamily protein)
- CHY1
- DHNAT1 (Thioesterase superfamily protein)
- DHNAT2 (Thioesterase superfamily protein)
- GLX2-1 (glyoxalase 2-1)
- GLX2-4 (glyoxalase 2-4)
- GLX2-5 (glyoxalase 2-5)
- GLY2 (Metallo-hydrolase/oxidoreductase superfamily protein)
- pPLAIIIbeta (patatin-like protein 6)
- SFGH
- WAV2 (alpha/beta-Hydrolases superfamily protein)

GO term: thiolester hydrolase activity
Catalysis of the reaction: RCO-SR' + H2O = RCOOH + HSR'. This reaction is the hydrolysis of a thiolester bond, an ester formed from a carboxylic acid and a thiol (i.e., RCO-SR'), such as that found in acetyl-coenzyme A.
Identifier: GO:0016790
Synonyms: thiolesterase activity
Parent terms: is a hydrolase activity, acting on ester bonds
Child terms with annotated genes: hydroxyacylglutathione hydrolase activity (4); palmitoyl-(protein) hydrolase activity (5); acyl-CoA hydrolase activity (19); fatty acyl-[ACP] hydrolase activity (9); S-formylglutathione hydrolase activity (1)
